# Weaver syndrome

Organism: Homo sapiens
Source: Rat Genome Database disease ontology annotations
Evidence codes: EXP inferred from experiment; IAGP association of genotype and phenotype; ISS sequence or structural similarity

A syndrome that is characterized by prenatal and postnatal overgrowth, accelerated osseous maturation, characteristic craniofacial appearance, and developmental delay and has material basis in heterozygous mutation in the EZH2 gene on chromosome 7q36.

Genes annotated directly (2):
- EZH2 (enhancer of zeste 2 polycomb repressive complex 2 subunit): EXP from CTD; IAGP from ClinVar; IAGP from OMIM; 9 more
- NSD1 (nuclear receptor binding SET domain protein 1): EXP from CTD PMID:12807965

Identifier: DOID:14731
Synonyms: camptodactyly-overgrowth-unusual facies syndrome; EZH2-RELATED DISORDER; Weaver-like syndrome; Weaver-Smith syndrome; Weaver-Williams syndrome; WSS
Parent terms: is a congenital hypothyroidism; is a autosomal dominant disease; is a Congenital Hand Deformities; is a Multiple Abnormalities; is a Craniofacial Abnormalities
